Organism: Homo sapiens
Source: TransmiR v3, ChIP-seq

Level 1: binding at a predicted promoter (5):
- hsa-mir-12136
- hsa-mir-1302-10
- hsa-mir-1302-3
- hsa-mir-4793
- hsa-mir-7-3

Level 2: binding at a promoter supported by high-throughput data (1):
- hsa-mir-6859-3

Transcription factor: ZNF850 (zinc finger protein 850)
